Organism: Homo sapiens
Source: Harmonizome dataset NURSA Protein Complexes
Set type: protein complex
Association: protein-protein complex associations by identification of protein in complex recovered using IP-MS
Measurement: protein complex by immuno-precipitation followed by mass spectrometry

Genes (91):
- ANP32A (acidic nuclear phosphoprotein 32 family member A)
- ANP32B (acidic nuclear phosphoprotein 32 family member B)
- C4B (complement C4B (Chido/Rodgers blood group))
- CCAR2 (cell cycle and apoptosis regulator 2)
- CSF1R (colony stimulating factor 1 receptor)
- CUL2 (cullin 2)
- DDX17 (DEAD-box helicase 17)
- DDX46 (DEAD-box helicase 46)
- DDX5 (DEAD-box helicase 5)
- DDX52 (DExD-box helicase 52)
- DNM2 (dynamin 2)
- DSP (desmoplakin)
- ECT2 (epithelial cell transforming 2)
- EEF1A2 (eukaryotic translation elongation factor 1 alpha 2)
- ELOA (elongin A)
- FUBP1 (far upstream element binding protein 1)
- GTF2I (general transcription factor IIi)
- H2AC8 (H2A clustered histone 8)
- HCFC1 (host cell factor C1)
- HLTF (helicase like transcription factor)
- HNRNPF (heterogeneous nuclear ribonucleoprotein F)
- HNRNPK (heterogeneous nuclear ribonucleoprotein K)
- HNRNPM (heterogeneous nuclear ribonucleoprotein M)
- HNRNPU (heterogeneous nuclear ribonucleoprotein U)
- HSP90AA1 (heat shock protein 90 alpha family class A member 1)
- HSP90AB1 (heat shock protein 90 alpha family class B member 1)
- HSPA1B (heat shock protein family A (Hsp70) member 1B)
- HSPA1L (heat shock protein family A (Hsp70) member 1 like)
- HSPA5 (heat shock protein family A (Hsp70) member 5)
- HSPA6 (heat shock protein family A (Hsp70) member 6)
- HSPA8 (heat shock protein family A (Hsp70) member 8)
- IGFBP3 (insulin like growth factor binding protein 3)
- KHSRP (KH-type splicing regulatory protein)
- KIF22 (kinesin family member 22)
- KIF23 (kinesin family member 23)
- KIFC1 (kinesin family member C1)
- MAD1L1 (mitotic arrest deficient 1 like 1)
- MATR3 (matrin 3)
- MED30 (mediator complex subunit 30)
- MKI67 (marker of proliferation Ki-67)
- MYNN (myoneurin)
- NCOA6 (nuclear receptor coactivator 6)
- NOLC1 (nucleolar and coiled-body phosphoprotein 1)
- NPM1 (nucleophosmin 1)
- NUMA1 (nuclear mitotic apparatus protein 1)
- PAXIP1 (PAX interacting protein 1)
- PCBP1 (poly(rC) binding protein 1)
- PCBP2 (poly(rC) binding protein 2)
- PHF8 (PHD finger protein 8)
- POLR1A (RNA polymerase I subunit A)
- POLR1G (RNA polymerase I subunit G)
- PPP1CC (protein phosphatase 1 catalytic subunit gamma)
- PPP1R10 (protein phosphatase 1 regulatory subunit 10)
- PTBP1 (polypyrimidine tract binding protein 1)
- RABEP1 (rabaptin, RAB GTPase binding effector protein 1)
- RABGEF1 (RAB guanine nucleotide exchange factor 1)
- RACGAP1 (Rac GTPase activating protein 1)
- RAVER1 (ribonucleoprotein, PTB binding 1)
- RBBP5 (RB binding protein 5, histone lysine methyltransferase complex subunit)
- RFC1 (replication factor C subunit 1)
- RFC2 (replication factor C subunit 2)
- RFC3 (replication factor C subunit 3)
- RFC4 (replication factor C subunit 4)
- RFC5 (replication factor C subunit 5)
- RFX7 (regulatory factor X7)
- RPRD2 (regulation of nuclear pre-mRNA domain containing 2)
- RUVBL2 (RuvB like AAA ATPase 2)
- SEPTIN9 (septin 9)
- SET (SET nuclear proto-oncogene)
- SF3A1 (splicing factor 3a subunit 1)
- SFPQ (splicing factor proline and glutamine rich)
- SNRPA1 (small nuclear ribonucleoprotein polypeptide A')
- TARDBP (TAR DNA binding protein)
- TBL3 (transducin beta like 3)
- TCOF1 (treacle ribosome biogenesis factor 1)
- TERF2 (telomeric repeat binding factor 2)
- TERF2IP (TERF2 interacting protein)
- TOP1 (DNA topoisomerase I)
- TOP2A (DNA topoisomerase II alpha)
- TOP2B (DNA topoisomerase II beta)
- TOX4 (TOX high mobility group box family member 4)
- TRIM21 (tripartite motif containing 21)
- TUBA1B (tubulin alpha 1b)
- TUBA3E (tubulin alpha 3e)
- TUBB (tubulin beta class I)
- TUBB4B (tubulin beta 4B class IVb)
- U2AF1 (U2 small nuclear RNA auxiliary factor 1)
- UBTF (upstream binding transcription factor)
- WDR5 (WD repeat domain 5)
- ZNF282 (zinc finger protein 282)
- ZNF287 (zinc finger protein 287)

Gene set: BL1872 (NCOA6)
